Phenotype: isothermal tracking behavior variant
Species: Caenorhabditis elegans
Database: WormBase phenotype annotations
Description: Variations in the ability of an animal to remain within a defined temperature. In C. elegans, animals tend to track and stay within a temperature that is most closely related to their cultivation temperature.
Identifier: WBPhenotype:0000478
Parent terms: is a thermotaxis variant
Child terms with annotated genes: cryophilic (5); thermophilic (3); athermotactic (6); thermal bias in tracking variant (1)

Genes whose perturbation gives this phenotype (32):
- cmk-1 (Calcium/calmodulin-dependent protein kinase type 1): (allele) WBPaper00049050
- cng-3 (Cyclic nucleotide-binding domain-containing protein): (allele) WBPaper00042411
- crh-1 (CREB homolog crh-1): (allele) WBPaper00039855
- dgk-2 (DAGKc domain-containing protein;Diacylglycerol kinase): (allele) WBPaper00028886
- dhs-4 (Short-chain dehydrogenase/reductase 3): (allele) WB:WBVar00251305
- eat-16 (RGS domain-containing protein;Regulator of G-protein signaling 7): (allele) WBPaper00038117
- eat-4 (Major facilitator superfamily (MFS) profile domain-containing protein;putative vesicular glutamate transporter eat-4): (allele) WBPaper00038117
- egl-8 (1-phosphatidylinositol 4,5-bisphosphate phosphodiesterase;1-phosphatidylinositol 4,5-bisphosphate phosphodiesterase beta egl-8;Phosphoinositide phospholipase C): (allele) WBPaper00040857
- F43D9.8 (ncRNA): (allele) WB:WBVar00252261
- fem-2 (Protein phosphatase fem-2): (allele) WB:WBVar00249385
- gcy-18 (Receptor-type guanylate cyclase gcy-18): (allele) WBPaper00044335
- gcy-8 (Receptor-type guanylate cyclase gcy-8): (allele) WBPaper00044335
- gpx-7 (Glutathione peroxidase): (allele) WB:WBVar00251103
- hsp-16.41 (Heat shock protein Hsp-16.41): (allele) WB:WBVar00250110
- klp-18 (Kinesin motor domain-containing protein): (allele) WB:WBVar00251665; (allele) WB:WBVar00251967
- lin-11 (Protein lin-11): (allele) WBPaper00041660
- lnp-1 (Endoplasmic reticulum junction formation protein lunapark;Endoplasmic reticulum junction formation protein lunapark-1): (allele) WB:WBVar00249763; (allele) WB:WBVar00250255
- maco-1 (Macoilin): (allele) WB:WBVar00251729
- nlg-1 (Carboxylesterase type B domain-containing protein;Neuroligin-1): (allele) WB:WBVar00249518
- npr-34 (G-protein coupled receptors family 1 profile domain-containing protein): (allele) WB:WBVar00250642
- odr-3 (Guanine nucleotide-binding protein alpha-17 subunit): (allele) WBPaper00038117
- pde-1 (Phosphodiesterase;putative 3',5'-cyclic phosphodiesterase pde-1): (allele) WBPaper00044335
- pde-2 (putative 3',5'-cyclic phosphodiesterase pde-2): (allele) WBPaper00044335
- pde-3 (Phosphodiesterase;putative 3',5'-cyclic phosphodiesterase pde-3): (allele) WBPaper00044335
- pde-5 (putative 3',5'-cyclic phosphodiesterase pde-5): (allele) WBPaper00044335
- sip-1 (Stress-induced protein 1): (allele) WB:WBVar00252261
- srtx-1 (G-protein coupled receptors family 1 profile domain-containing protein): (allele) WBPaper00032070
- tax-2 (Cyclic nucleotide-binding domain-containing protein): (allele) WBPaper00042411
- tax-4 (Cyclic nucleotide-gated channel): (allele) WBPaper00042411
- tpa-1 (Protein kinase C-like 1): (allele) WBPaper00028886
- trpa-1 (Ion transport domain-containing protein;Transient receptor potential cation channel subfamily A member 1 homolog): (allele) WB:WBVar00250395
- ttx-7 (Inositol monophosphatase ttx-7): (allele) WBPaper00028886; (allele) WBPaper00038117

Further genes annotated to more specific terms (9):
dgk-1, glc-3, gcy-28, kcc-3, ttx-1, ttx-3, ttx-2, skn-1, pkc-1
